Gene list: EC-GI-10
Species: Homo sapiens
Database: Harmonizome dataset COSMIC Cell Line Gene Mutation Profiles
Description: A immortal human esophagus-derived cell line cell that has the characteristics: Produce hypercalcemia in nude mice. PTH-related protein, IL-1alpha producing. (Cell Line Ontology, CLO_0051378)
Set type: cell line
Association: gene-cell line associations by mutation of gene in cell line
Measurement: gene mutation by data aggregation

Genes (521):
ABCA12, ABCA2, ABCA4, ABCA6, ABCD3, ACAA1, ACACA, ACAP2, ACCSL, ACSL6, ACTN1, ACTN2, ADA, ADAM18, ADAMTS16, ADRA2A, AGRP, AK9, AKAP1, AKAP3, AKAP6, ALG1L1P, ALLC, ALPK2, AMDHD2,
AMZ2, ANK2, ANKFN1, ANKMY1, ANKRD18A, ANKRD36C, ANO7, AQP7, ARHGAP28, ARHGEF12, ARHGEF5, ARID2, ARID5B, ARMC7, ARSG, ARSJ, ARVCF, ASAH1, ATP2B1, ATP8B3, ATXN10, B3GNT7, B4GALNT4, BARX2, BAZ2B,
BCAM, BCAS1, BCDIN3D, BDP1, BPTF, BRD4, BRINP2, BTD, C3, CACNA1A, CACNA1E, CAPN2, CARD6, CASK, CATSPERB, CBFA2T3, CCDC144CP, CCDC7, CCNB2, CCNT1, CD1B, CD248, CD93, CDC6, CDKL2,
CEACAM7, CENPH, CEP164, CEP350, CEP57L1, CFAP52, CHAC1, CHAF1A, CHD7, CHTOP, CLEC16A, CLEC2B, CLSTN1, CLUH, CLVS2, CMKLR2, CMTM4, CNGB3, CNKSR1, CNTLN, COL14A1, COL17A1, COL27A1, COL5A1, CRACR2B,
CREB3L3, CREBZF, CRLF1, CRTC2, CRTC3, CRYZ, CSMD2, CSPP1, CTTNBP2, CYP2A7, CYTIP, DAO, DCLRE1C, DCP2, DCTN1, DDA1, DDOST, DGCR6, DHX9, DMBT1, DNAH6, DNAH7, DNAJA4, DNAJC21, DOT1L,
DPP9, DRAP1, DRC2, DRC3, DSCAML1, DTWD2, DUOX2, DUS1L, DUSP10, DUSP13B, DUSP29, EEF1AKMT3, EFCAB5, EFNA5, EFNB3, EIF4G1, ENTREP1, EPC2, EPHA8, ERN2, EXOC8, EYA1, FAHD2A, FAM135A, FAM167B,
FAM47C, FAM86B1, FANCB, FARP2, FAT1, FAT3, FBN2, FBP1, FBXO48, FCF1, FHOD1, FILIP1L, FKBP4, FMO6P, FOXL2, FOXRED1, FRG2B, FRG2C, FRMPD3, FRRS1, FURIN, GAK, GALNT13, GALNT6, GARIN3,
GATA1, GDF3, GEMIN8, GGCT, GGT1, GIGYF2, GLDC, GPATCH8, GPR141, GRIN3B, GTF2E2, H1-5, H2BC26, HAUS4, HDAC7, HEATR5A, HELZ, HOOK1, HOXD3, HPX, HS6ST1, ICE1, IFT122, IGF2-AS, IGSF3,
IL12B, IL1R1, IL6R, INPP5B, ITGAV, ITIH3, ITPKB, JAML, JMJD1C, KAT14, KBTBD12, KCNH8, KCNK1, KCTD13, KCTD18, KDM3B, KIAA1549, KIF12, KIF16B, KIF1A, KIF26B, KIF5A, KIR2DL3, KIRREL1, KLHL38,
KLK1, KMT2D, KRABD1, KRT14, KRT16, KRT26, KRT5, KRT72, KRTAP4-16, KRTAP4-7, KRTAP4-9, LEPR, LIFR, LILRA5, LIMS2, LIN37, LIPK, LONP1, LPAR5, LRIG2, LRP1B, LRRC14B, LRRC34, LRRC4C, LRRC71,
LTBP1, LYPLA1, MAGEB17, MAGEC1, MAP10, MAP1B, MAP2K5, MAP3K1, MAP7D2, MAP7D3, MATN1, MCM7, MDFIC, MED15, MED23, MEP1B, METTL2B, MFSD12, MGMT, MID1IP1, MINK1, MIPOL1, MIR3654, MKI67, MLN,
MND1, MPP2, MPV17L2, MRPL35, MSL3, MTBP, MTFMT, MTMR8, MTUS2, MUC16, MUC4, MX1, MYH1, MYH7B, MYH9, MYL12B, MYLK3, MYO18B, MYO3A, NBPF4, NBPF9, NCAM1, NCAPH2, NDUFA2, NEB,
NFIC, NGEF, NHERF4, NHSL1, NID1, NKD2, NKIRAS2, NMUR2, NOC2L, NPR1, NRAP, NUP153, NUP214, OAF, OBSCN, OR10G6, OR10P1, OR1J2, OR1L4, OR1L6, OR2A4, OR2A7, OR2AG1, OR52E8, OR5C1,
OR5H6, OTOA, OVCH1, PAK2, PAPPA2, PAPSS1, PARL, PARM1, PARP14, PCBD2, PDE5A, PDHX, PDZD2, PEX1, PGA4, PGA5, PGAM1, PGM1, PHC3, PHGDH, PICALM, PIKFYVE, PIWIL3, PKD1L3, PKD2L2,
PLEKHB1, PLEKHG4B, PLXNB2, PLXNC1, PNN, POU2AF1, PPA1, PPL, PPP1R12A, PPRC1, PRAMEF2, PRDM4, PRRC2C, PRRT2, PRSS58, PSG1, PSG4, PTPRJ, PYGL, RAD54L2, RANBP10, RASGRF2, RBBP4, RBM19, REG3A,
RELA, REV3L, RFX1, RHOT2, RIPK1, RIPOR2, RNFT2, ROBO3, RRBP1, RSPH3, RTTN, RYR1, S1PR4, SAMD1, SASH1, SBF2, SCN8A, SF3B3, SH3KBP1, SI, SIDT1, SIGLEC5, SIM2, SIPA1L3, SKOR1,
SLBP, SLC12A2, SLC12A7, SLC1A6, SLC25A17, SLC38A9, SLC39A13, SLC4A3, SLC4A7, SLC5A10, SLC6A3, SLIT2, SMG8, SMPDL3B, SMTNL2, SNRPA, SNU13, SORBS1, SORL1, SOX18, SOX30, SPATS2L, SPECC1, SPHK2, SPMAP2,
SPNS2, SPTBN5, SPTLC3, SSX9P, ST20, STAB2, SUGP2, SULT2A1, SWAP70, SYNCRIP, SYNE1, SYNGR1, SYTL2, TAAR1, TBC1D9, TCOF1, TDRD6, TELO2, TERB1, TF, TFAP4, TFF3, TFPI, TIMELESS, TKT,
TLX3, TMEM242, TNKS, TNNC1, TNNI3K, TNS4, TOM1L2, TOMM34, TOP1MT, TP53, TPD52L1, TPR, TPTE, TRIM55, TRIP11, TRMT2A, TRPS1, TRPV5, TTLL7, TTN, TXLNG, UBA52, UBC, UBE4B, UBR4,
UBR5, UIMC1, UMOD, UMODL1, USF1, USP42, USP54, VAMP1, VASP, VEGFB, VPREB1, VPS13A, VPS13C, VRTN, VWA3A, VWA8, VWC2, WASH3P, WDR24, WRAP73, XIRP2, XKR3, XKR6, XPO5, ZC3HAV1,
ZFP62, ZNF107, ZNF189, ZNF234, ZNF257, ZNF302, ZNF382, ZNF420, ZNF423, ZNF451, ZNF462, ZNF541, ZNF607, ZNF629, ZNF646, ZNF750, ZNF789, ZNF793, ZNF830, ZNF878, ZNFX1
